pyrimidine-containing compound biosynthetic process
Canis lupus familiaris, Gene Ontology annotations

The chemical reactions and pathways resulting in the formation of a pyrimidine-containing compound, i.e. any compound that contains pyrimidine or a formal derivative thereof.

Identifier: GO:0072528
Synonyms: pyrimidine and derivative biosynthetic process; pyrimidine-containing compound anabolism; pyrimidine-containing compound biosynthesis; pyrimidine-containing compound formation; pyrimidine-containing compound synthesis
Parent terms: is a biosynthetic process; is a pyrimidine-containing compound metabolic process
Child terms with annotated genes: pyrimidine nucleotide biosynthetic process (33); pyrimidine-containing compound salvage (5); pyrimidine nucleobase biosynthetic process (8); thiamine-containing compound biosynthetic process (4); pyrimidine nucleoside biosynthetic process (1)
Aspect: biological process
Evidence codes: IEA electronic annotation

Genes annotated directly (1):
- CAD (carbamoyl-phosphate synthetase 2, aspartate transcarbamylase, and dihydroorotase): involved in, IEA

Further genes annotated to more specific terms (38):
SLC25A19, DTYMK, NME7, UCK2, CDADC1, SLC19A2, SHMT1, NME5, CPS1, A0A8I3NY31, CMPK2, LOC102151128, CTPS1, LOC102156116, MTOR, LOC102155863, CTPS2, DUT, NME9, DCK, SLC4A7, RRM1, UMPS, UCKL1, TPK1,
A0A8I3NNM6, A0A8I3PX73, LOC483943, THTPA, NME1, NME6, TYMS, NME4, DHODH, TK1, CMPK1, NME2, UCK1
